GTF2IRD1 (GTF2I repeat domain containing 1)
Homo sapiens, RegNetwork

Targets (5):
- CDK20 (cyclin dependent kinase 20)
- EXOSC4 (exosome component 4)
- HDAC3 (histone deacetylase 3)
- PIAS2 (protein inhibitor of activated STAT 2)
- SMAD3 (SMAD family member 3)
